GO term: gamma-delta T cell differentiation
Species: Rattus norvegicus
Database: Gene Ontology annotations
Description: The process in which a relatively unspecialized hemopoietic cell acquires specialized features of a gamma-delta T cell. A gamma-delta T cell is a T cell that expresses a gamma-delta T cell receptor complex.
Identifier: GO:0042492
Synonyms: gamma-delta T lymphocyte differentiation; gamma-delta T-cell differentiation; gamma-delta T-lymphocyte differentiation
Parent terms: is a T cell differentiation; is a gamma-delta T cell activation
Child terms with annotated genes: gamma-delta intraepithelial T cell differentiation (3); gamma-delta T cell lineage commitment (1)
Aspect: biological process
Evidence codes: ISO sequence orthology

Genes annotated directly (3):
- Jag2 (jagged canonical Notch ligand 2): involved in, ISO
- Sox13 (SRY-box transcription factor 13): involved in, ISO
- Tcf7 (transcription factor 7): involved in, ISO

Further genes annotated to more specific terms (4):
Klrc1, Gpr18, Ccr9, Scart1
